MP_DECREASED_CELL_ADHESION
Mus musculus, MSigDB 2026.2.Mm, Mammalian Phenotype Ontology

decrease in the ability of a cell to adhere to another cell or to a non-cellular component of the environment

Exact source: MP:0014696

Members (60):
Actn4, Adam5, Aoc3, B4gat1, Bmal1, Calr, Ccr2, Cd44, Cd82, Chst4, Clic4, Col13a1, Cripto, Daam1, Dlc1, Dnm1l, Dsg2, Dsg3, F2rl1, F3, Fas, Fermt1, Fermt2, Flnb, Fndc3b,
Fut4, Galnt1, Gcnt1, Itga11, Itga2, Itga2b, Itga8, Itgam, Itgb1, Itgb4, Itgb7, Mrtfb, Mtss1, Myh11, Myh9, Nckipsd, Palld, Pax5, Pkp1, Pomt2, Postn, Prelp, Rapgef1, Rapgef6, Sell,
Selp, Selplg, Serpinb5, Shc1, Slc35c1, St3gal6, Tgm2, Tuft1, Vcl, Vezt
